Organism: Homo sapiens
Source: Enrichr library Rummagene kinases
Set type: gene sets mined from supplementary tables of open-access papers
Resource: https://rummagene.com/

Genes (383):
ACADVL, ACE2, ACTB, ACTG1, ADA, ADAMTS1, ADAMTS19, ADAMTS4, ADAMTSL2, ADCY3, ADH1A, ADH1B, ADH1C, ADM, AGBL1, AGBL5, AIFM2, AKR1C1, AKR1C2, AKR1C3, AKR1C4, ANGPTL1, APLNR, APOD, APOE,
APOL1, APOL2, APOL3, APOL4, ARHGDIA, ARHGEF3, ARL4D, ASB10, ASRGL1, ATG101, ATP1B3, ATP5MC3, AUP1, AVPI1, B2M, BANK1, BCL2L14, BHLHE40, BMPER, BMX, C1QTNF1, C1R, C1S, C3, C7,
CALCRL, CALU, CATSPERB, CCBE1, CCL2, CCL28, CCN1, CD248, CD38, CD63, CDC42EP4, CDH18, CDON, CDSN, CEBPD, CENPO, CENPT, CERS3, CFD, CFL1, CHDH, CHRDL2, CHST11, CILP, CLEC12A,
CLIC1, CNTN5, CNTNAP2, COCH, COL6A2, CSF1, CSTF2T, CXCL12, CXCL14, CYGB, DAO, DBN1, DBX2, DDAH2, DDIT3, DDX18, DEGS1, DHCR7, DLK1, DOCK2, DOCK8, EDC3, EDNRB, EFEMP1, EID1,
EIF1, EIF4A1, ELANE, EMP3, EPHA6, EPHX1, ERBB4, EYA1, FABP4, FAIM2, FAM184A, FAM227B, FBLN1, FBLN2, FBXO2, FGF10, FGF7, FILIP1, FKBP2, FLNB, FLOT1, FMNL1, FOS, FSHR, FST,
FTH1, FTL, G0S2, GADD45B, GAPDH, GAS1, GDAP1L1, GMPPB, GNA14, GNAO1, GPC5, GPRC5A, GPX3, GRAMD1B, GRID2, GRIK1, GSTP1, GUCY1A1, H3-3A, H3-5, HAS1, HES1, HGF, HNRNPA0, HOXB2,
HSP90AB1, HSP90AB3P, ID2, ID3, IDH3G, IER2, IFITM2, IFITM3, IGDCC4, IGFBP4, IGFBP6, INSRR, ISOC1, ITGBL1, ITPRID1, JAKMIP2, JTB, JUNB, KAZN, KCNE4, KCNH8, KCNJ6, KCNMB1, KCNQ1, KLF10,
KLF4, LAPTM4A, LDHA, LDLR, LGALS2, LINGO1, LINGO2, LITAF, LMNA, LRP1, LRP4, LSAMP, LSP1, LYSMD2, MAGED2, MAOA, MAP1LC3A, MAPK4, MARCHF3, MARCKS, MARCKSL1, MCRIP2, MELTF, MGP, MGST1,
MIDN, MKRN3, MMP14, MMP28, MPDU1, MRGPRF, MROH2B, MT-CO1, MT-CO2, MT-CO3, MT-ND1, MT-ND2, MT-ND3, MT-ND4, MT1X, MT2A, MTHFR, MTSS2, MYDGF, MYH6, MYL6, NAMPT, NAT9, NAV3, NCK1,
NDUFA1, NDUFS2, NECAB3, NEK6, NGF, NGFR, NOCT, NOVA1, NPPC, NR4A1, NR4A3, NUPR1, OSMR, OSTC, OSTM1, PAM16, PCBP1, PCOLCE, PDE10A, PDE1C, PDGFRA, PDGFRB, PKM, PKNOX2, PLA2G2A,
PLAC9, PLAU, PLAUR, PLCXD3, PLIN2, PLK3, PLTP, PLXND1, PNRC1, POLD2, PPARG, PPIB, PPL, PPP1R7, PRDX1, PRICKLE1, PSMA7, PSMB6, PSMB9, PSMD13, PTGES, PTGFR, PTGIR, PTGIS, PTMA,
PTMS, PTN, PTPRS, RAB34, RARRES1, RASD1, RELN, RET, RHOT2, RIPOR3, RNF122, RNF152, RNF24, RPL10A, RPL13A, RPL15, RPL3, RPL34, RPLP0, RPLP0P6, RPLP1, RPLP2, RPS14, RPS15, RPS18,
RPS19, RPS25, RPS28, RPS9, RPSA, RPSA2, RTCB, S100A11, S100A4, S100A6, SBDS, SCARA5, SCCPDH, SCPEP1, SELENBP1, SELENOK, SELENOM, SEPTIN9, SERPINF1, SH3BGRL3, SHISA5, SLC1A2, SLC2A14, SLC2A3, SLC39A7,
SLC5A9, SOCS3, SOX9, SPOCK3, SREBF1, SSR4, ST3GAL4, ST3GAL5, STAT3, STEAP4, STK32B, SYN3, TBX20, TCEAL1, TCEAL8, TGFB1I1, THBS2, TIMP1, TIMP3, TLE2, TLNRD1, TM4SF1, TMA7, TMA7B, TMBIM1,
TMED2, TMEM100, TMEM176A, TMEM176B, TMEM196, TMEM214, TMEM45A, TMSB4X, TNFAIP2, TNFAIP6, TNFRSF19, TNFRSF1A, TP53I11, TPM4, TPST1, TRIM13, TRIM47, TRIP10, UBE2J1, UBXN11, UQCRB, USP39, VASN, VCP, VEGFD,
WDR45, YWHAH, ZBTB7C, ZC3H12A, ZFP36, ZNF385A, ZNF607, ZYX

Gene set: PMC9528698-NIHMS1835045-supplement-Supp Table 21 6.Xlsx-Control TTN-Gene TTN
Study: PMC9528698
